Organism: Caenorhabditis elegans
Source: Alliance of Genome Resources curated wild-type expression

Genes expressed here (175):
- ahr-1: (Nematoda Life Stage, in situ reporter) PMID:15136141
- arr-1: (Nematoda Life Stage, in situ reporter) PMID:15878875
- arrd-17: (Nematoda Life Stage, in situ reporter) PMID:22300764
- arrd-4: (Nematoda Life Stage, in situ reporter) PMID:15693946; (Nematoda Life Stage, in situ reporter) PMID:33378642
- asna-1: (Nematoda Life Stage, in situ reporter) PMID:17289575
- bra-1 (MYND-type domain-containing protein): (Nematoda Life Stage, in situ reporter) PMID:11353865
- C33A12.4: (Nematoda Life Stage, in situ reporter) PMID:15693946
- C39D10.5: (Nematoda Life Stage, in situ reporter) PMID:19875417
- cam-1: (Nematoda Life Stage, in situ reporter) PMID:10556063
- cank-26: (Nematoda Life Stage, in situ reporter) PMID:15693946
- ceh-100: (L4 larva Ce, expression assay) PMID:32814896
- ceh-13 (Homeobox protein ceh-13): (Nematoda Life Stage, in situ reporter) PMID:23305862
- ceh-21: (L4 larva Ce, in situ reporter) PMID:32814896
- ceh-30: (L4 larva Ce, in situ reporter) PMID:32814896
- ceh-38: (L4 larva Ce, in situ reporter) PMID:32814896
- ceh-39: (L4 larva Ce, in situ reporter) PMID:32814896
- ceh-41: (L4 larva Ce, in situ reporter) PMID:32814896
- ceh-44: (L4 larva Ce, expression assay) PMID:32814896
- ceh-48: (L4 larva Ce, in situ reporter) PMID:32814896
- ceh-58 (Homeobox domain-containing protein): (L4 larva Ce, expression assay) PMID:32814896
- ceh-74: (L4 larva Ce, in situ reporter) PMID:32814896
- ceh-82: (L4 larva Ce, in situ reporter) PMID:32814896
- ceh-88: (L4 larva Ce, in situ reporter) PMID:32814896
- ceh-89: (L4 larva Ce, expression assay) PMID:32814896
- che-3: (Nematoda Life Stage, in situ reporter) PMID:10790327
- ckr-1: (Nematoda Life Stage, in situ reporter) PMID:34766905
- clc-6: (Nematoda Life Stage, in situ reporter) PMID:15693946
- cng-2: (Nematoda Life Stage, in situ reporter) PMID:23886944
- cnx-1: (Nematoda Life Stage, in situ reporter) PMID:16256074
- dac-1: (Nematoda Life Stage, in situ reporter) PMID:15620651
- daf-11 (Receptor-type guanylate cyclase daf-11;guanylate cyclase): (Nematoda Life Stage, in situ reporter) PMID:10790386; (Nematoda Life Stage, in situ reporter) PMID:32193370
- daf-22: (all stages Ce, in situ reporter) PMID:28839231
- daf-25: (Nematoda Life Stage, in situ reporter) PMID:21124868
- daf-28: (Nematoda Life Stage, in situ reporter) PMID:28839231
- daf-37: (Nematoda Life Stage, in situ reporter) PMID:22665789
- daf-38: (Nematoda Life Stage, in situ reporter) PMID:22665789
- dop-3 (Dopamine receptor 3): (Nematoda Life Stage, in situ reporter) PMID:20209143
- dyf-11: (Nematoda Life Stage, in situ reporter) PMID:15693946
- dyf-2: (Nematoda Life Stage, in situ reporter) PMID:16957054
- dyf-3: (Nematoda Life Stage, in situ reporter) PMID:15713455
- eat-4: (Nematoda Life Stage, in situ reporter) PMID:24243022; (Nematoda Life Stage, in situ reporter) PMID:9870947; 1 more
- egl-4 (cGMP-dependent protein kinase;cGMP-dependent protein kinase egl-4): (Nematoda Life Stage, in situ reporter) PMID:12571101
- elpc-1: (Nematoda Life Stage, in situ reporter) PMID:19593383
- elpc-3: (Nematoda Life Stage, in situ reporter) PMID:19593383
- eri-6 (Enhanced RNAI (RNA interference)): (Nematoda Life Stage, in situ reporter) PMID:18784652
- eri-7: (Nematoda Life Stage, in situ reporter) PMID:18784652
- exc-7: (newly molted young adult hermaphrodite Ce, expression assay) PMID:32550450
- flp-13: (Nematoda Life Stage, in situ reporter) PMID:15236235
- flp-21: (Nematoda Life Stage, in situ reporter) PMID:28143932; (Nematoda Life Stage, in situ reporter) PMID:19349961
- frpr-3: (Nematoda Life Stage, in situ reporter) PMID:30146306
- gcy-27: (Nematoda Life Stage, in situ reporter) PMID:16547101; (Nematoda Life Stage, in situ reporter) PMID:33378642
- glp-1: (Nematoda Life Stage, in situ reporter) PMID:23305862
- gpa-14 (Guanine nucleotide-binding protein alpha-14 subunit): (Nematoda Life Stage, in situ reporter) PMID:10192394
- gpa-15: (Nematoda Life Stage, in situ reporter) PMID:10192394
- gpa-3: (Nematoda Life Stage, in situ reporter) PMID:9055081; (Nematoda Life Stage, in situ reporter) PMID:33378642
- hlh-29: (Nematoda Life Stage, in situ reporter) PMID:17258327
- ida-1: (Nematoda Life Stage, in situ reporter) PMID:11086294
- ift-81: (Nematoda Life Stage, in situ reporter) PMID:17535250
- ins-22: (Nematoda Life Stage, in situ reporter) PMID:19875417
- ins-35: (Nematoda Life Stage, in situ reporter) PMID:33984269
- ins-39: (Nematoda Life Stage, expression assay) PMID:38769103
- ins-5: (Nematoda Life Stage, in situ reporter) PMID:25128585
- ins-7: (Nematoda Life Stage, in situ reporter) PMID:23395381
- inx-18: (Nematoda Life Stage, in situ reporter) PMID:19621339
- inx-19: (Nematoda Life Stage, in situ reporter) PMID:23093425; (Nematoda Life Stage, in situ reporter) PMID:17512411
- jbts-14: (Nematoda Life Stage, in situ reporter) PMID:15693946
- K07C11.10: (Nematoda Life Stage, in situ reporter) PMID:15693946
- kin-29: (Nematoda Life Stage, in situ reporter) PMID:11832225
- kqt-2: (Nematoda Life Stage, in situ reporter) PMID:30775442
- kvs-1: (Nematoda Life Stage, in situ reporter) PMID:12533541
- lin-29: (L4 larva Ce, expression assay) PMID:30599092; (adult Ce, expression assay) PMID:30599092
- lin-41: (Nematoda Life Stage, expression assay) PMID:35622497
- lite-1 (High-energy light unresponsive protein 1): (Nematoda Life Stage, in situ reporter) PMID:25640076
- maph-9: (Nematoda Life Stage, in situ reporter) PMID:15693946
- mapk-15: (Nematoda Life Stage, in situ reporter) PMID:28745435; (Nematoda Life Stage, in situ reporter) PMID:29301909
- mir-124: (Nematoda Life Stage, in situ reporter) PMID:20176573
- mks-5: (Nematoda Life Stage, in situ reporter) PMID:21689635
- mls-2: (L4 larva Ce, in situ reporter) PMID:32814896; (Nematoda Life Stage, in situ reporter) PMID:18316179
- myrf-1: (Nematoda Life Stage, in situ reporter) PMID:21989027
- nlp-10: (Nematoda Life Stage, in situ reporter) PMID:11717458
- nlp-14: (Nematoda Life Stage, in situ reporter) PMID:11717458; (Nematoda Life Stage, in situ reporter) PMID:23577128
- nlp-3: (Nematoda Life Stage, in situ reporter) PMID:30677018
- nlp-57: (Nematoda Life Stage, in situ reporter) PMID:19875417
- nlp-8: (Nematoda Life Stage, in situ reporter) PMID:11717458
- nmgp-1: (adult hermaphrodite Ce, in situ reporter) PMID:34816431
- nphp-1 (Nephrocystin-1-like protein): (Nematoda Life Stage, in situ reporter) PMID:15693946
- nphp-4 (uncharacterized protein): (Nematoda Life Stage, in situ reporter) PMID:15693946
- npr-11: (Nematoda Life Stage, in situ reporter) PMID:32576621
- npr-5: (Nematoda Life Stage, in situ reporter) PMID:19356718
- odr-1: (Nematoda Life Stage, in situ reporter) PMID:33378642
- odr-4: (Nematoda Life Stage, in situ reporter) PMID:9590179; (Nematoda Life Stage, in situ reporter) PMID:24603482
- odr-8: (Nematoda Life Stage, in situ reporter) PMID:24603482
- osm-3: (Nematoda Life Stage, in situ reporter) PMID:7714894
- osm-6: (Nematoda Life Stage, in situ reporter) PMID:9475731
- osm-9: (Nematoda Life Stage, in situ reporter) PMID:9334401
- pdf-1: (Nematoda Life Stage, in situ reporter) PMID:19686386
- peli-1: (Nematoda Life Stage, in situ reporter) PMID:21908398
- pkc-2: (Nematoda Life Stage, in situ reporter) PMID:28716951
- pnc-1: (Nematoda Life Stage, in situ reporter) PMID:19820182; (Nematoda Life Stage, in situ reporter) PMID:24753121
- R102.2: (Nematoda Life Stage, in situ reporter) PMID:15693946
- rgs-3: (Nematoda Life Stage, in situ reporter) PMID:17196529
- sax-7: (Nematoda Life Stage, in situ reporter) PMID:30117807
- selt-1.1: (all stages Ce, in situ reporter) PMID:28347729
- sgk-1: (Nematoda Life Stage, in situ reporter) PMID:15068796
- snet-1 (Protein snet-1): (Nematoda Life Stage, in situ reporter) PMID:20929849
- snf-5: (Nematoda Life Stage, in situ reporter) PMID:23580723
- sod-5: (L3 larva Ce, in situ reporter) PMID:19056880
- sox-3: (Nematoda Life Stage, RNA in situ) PMID:26153233
- sra-12: (Nematoda Life Stage, in situ reporter) PMID:33378642
- sra-7: (Nematoda Life Stage, in situ reporter) PMID:7585938
- sra-9: (Nematoda Life Stage, in situ reporter) PMID:7585938; (Nematoda Life Stage, in situ reporter) PMID:28143932
- srab-13: (Nematoda Life Stage, in situ reporter) PMID:29293491
- srab-3: (Nematoda Life Stage, in situ reporter) PMID:29293491
- srab-7: (Nematoda Life Stage, in situ reporter) PMID:29293491
- srab-8: (Nematoda Life Stage, in situ reporter) PMID:29293491
- srb-13: (Nematoda Life Stage, in situ reporter) PMID:28662030; (Nematoda Life Stage, expression assay) PMID:28662030
- srb-16: (Nematoda Life Stage, in situ reporter) PMID:28662030
- srb-5: (Nematoda Life Stage, in situ reporter) PMID:29293491
- srb-6: (Nematoda Life Stage, in situ reporter) PMID:33378642
- srbc-64: (Nematoda Life Stage, in situ reporter) PMID:24646679; (Nematoda Life Stage, in situ reporter) PMID:23482491; 1 more
- srbc-66: (Nematoda Life Stage, in situ reporter) PMID:29572244; (Nematoda Life Stage, in situ reporter) PMID:19797623
- srd-23: (Nematoda Life Stage, in situ reporter) PMID:24646679
- srd-36: (Nematoda Life Stage, in situ reporter) PMID:29293491
- srg-2: (Nematoda Life Stage, in situ reporter) PMID:7585938
- srg-4: (Nematoda Life Stage, in situ reporter) PMID:29293491
- srg-41: (Nematoda Life Stage, in situ reporter) PMID:19875417
- srg-8: (Nematoda Life Stage, in situ reporter) PMID:7585938
- srg-9: (Nematoda Life Stage, in situ reporter) PMID:29293491
- srh-142: (Nematoda Life Stage, in situ reporter) PMID:29293491
- srh-241: (Nematoda Life Stage, in situ reporter) PMID:29293491
- srh-269: (Nematoda Life Stage, in situ reporter) PMID:29293491
- srh-56 (Serpentine Receptor, class H): (Nematoda Life Stage, in situ reporter) PMID:32315298
- srh-62: (Nematoda Life Stage, in situ reporter) PMID:29293491
- srh-71: (Nematoda Life Stage, in situ reporter) PMID:29293491
- sri-26: (Nematoda Life Stage, in situ reporter) PMID:29293491
- sri-36: (Nematoda Life Stage, in situ reporter) PMID:29293491
- sri-39: (Nematoda Life Stage, in situ reporter) PMID:29293491
- sri-5: (Nematoda Life Stage, in situ reporter) PMID:29293491
- srn-1: (Nematoda Life Stage, in situ reporter) PMID:29293491
- srr-7 (Gustatory receptor): (Nematoda Life Stage, in situ reporter) PMID:29293491
- srsx-38: (Nematoda Life Stage, in situ reporter) PMID:29293491
- srsx-5: (Nematoda Life Stage, in situ reporter) PMID:29293491
- sru-1: (Nematoda Life Stage, in situ reporter) PMID:29293491
- sru-8 (Serpentine Receptor, class U): (Nematoda Life Stage, in situ reporter) PMID:29293491
- srv-27: (Nematoda Life Stage, in situ reporter) PMID:29293491
- srv-34: (Nematoda Life Stage, in situ reporter) PMID:29293491
- srv-5 (Serpentine receptor class gamma): (Nematoda Life Stage, in situ reporter) PMID:29293491
- srv-8 (Serpentine Receptor, class V): (Nematoda Life Stage, in situ reporter) PMID:29293491
- srw-108: (Nematoda Life Stage, in situ reporter) PMID:29293491
- srx-14: (Nematoda Life Stage, in situ reporter) PMID:29293491
- srx-4: (Nematoda Life Stage, in situ reporter) PMID:29293491
- str-261: (Nematoda Life Stage, in situ reporter) PMID:29293491
- tax-2: (Nematoda Life Stage, in situ reporter) PMID:8893026
- tax-4: (Nematoda Life Stage, in situ reporter) PMID:8893027
- tax-6: (Nematoda Life Stage, in situ reporter) PMID:11879652
- tbb-4: (Nematoda Life Stage, in situ reporter) PMID:20421600
- trak-1 (HAP1 N-terminal domain-containing protein): (Nematoda Life Stage, in situ reporter) PMID:18592415
- trpa-1 (Ion transport domain-containing protein;Transient receptor potential cation channel subfamily A member 1 homolog): (Nematoda Life Stage, in situ reporter) PMID:17450139
- ttbk-3: (Nematoda Life Stage, in situ reporter) PMID:26976437
- ttbk-6: (Nematoda Life Stage, in situ reporter) PMID:26976437
- ttx-3: (Nematoda Life Stage, in situ reporter) PMID:24353061; (L4 larva Ce, expression assay) PMID:32814896
- ttx-7: (Nematoda Life Stage, in situ reporter) PMID:17158747
- tub-1: (Nematoda Life Stage, in situ reporter) PMID:16054097
- tyra-3: (Nematoda Life Stage, in situ reporter) PMID:21412235
- ubh-1: (Nematoda Life Stage, in situ reporter) PMID:32371398
- ubh-2: (Nematoda Life Stage, in situ reporter) PMID:32371398
- ubh-3: (Nematoda Life Stage, in situ reporter) PMID:32371398
- unc-103: (Nematoda Life Stage, in situ reporter) PMID:12684455
- unc-36: (Nematoda Life Stage, in situ reporter) PMID:16838374
- unc-8 (Degenerin unc-8): (Nematoda Life Stage, in situ reporter) PMID:33378642
- vab-3: (L4 larva Ce, in situ reporter) PMID:32814896
- wrk-1: (Nematoda Life Stage, in situ reporter) PMID:19341471
- Y55D5A.1: (Nematoda Life Stage, in situ reporter) PMID:15693946
- zig-4: (Nematoda Life Stage, in situ reporter) PMID:11809975
- zig-5: (Nematoda Life Stage, in situ reporter) PMID:11809975

Structure: ASKR
one member of Amphid neurons, single ciliated endings, probably chemo-sensory; project into ring via commissure from ventral ganglion, make diverse synaptic connections in ring neuropil
Identifier: WBbt:0003883
Parent terms: is a lateral ganglion right neuron; is a ASK; is a head neuron; is a embryonic cell; part of amphid right sensillum
